# CBX5 (chromobox 5)

Organism: Homo sapiens
Source: GTRD 20.06
Method: at least one ChIP-seq meta-cluster of the factor in the promoter, -1000 to +100 bp from the transcription start site

Bound genes (1014):
AC026470.3, EXOC3L4, LINC01898, FSCN1, CHCHD2P1, DRAP1, MRPS5, SLC12A5, KATNBL1, AC022113.1, MIS18BP1, ZNF433-AS1, R3HDM2, AC133550.3, TCEA2, RNVU1-27, ENSG00000254732, DNAJB8, SLC44A2, AL583810.3, EEIG2, IGHV3-30-2, CDC16, GPRIN2, HSPG2,
NKD2, SDHAP2, RFTN1, LRRK1, TSLIG3B, RHBDF1, PSMC5, EPB41L4B, NFE2L2, LOC124906380, EFCAB8, ELOVL2-AS1, MIR4273, FADS3, CDK5RAP1, SELENOH, AGK, PACC1, MROH3P, GNE, BDH1, USP3, ENSG00000283367, CDH15, CHCT1,
PORCN, FLVCR2, SNX14, BCAR1, NRXN2, SYF2P2, CCDC187, ALG10, LOC105373411, KRT8, LINC02868, CHD2, LAMB1, EPS8, MT-CO3, AGPAT3, LINC02142, PXK, ENSG00000258754, GCGR, REV1, LINC01671, ARID1A, DIP2A, PSME1,
NAPEPLD, IGHVIII-25-1, ZNF236-DT, ENSG00000234282, XYLT2, SMARCD2, KANSL3, FGFR4, ENSG00000213644, LOC100533727, ARL8B, FAM218A, LINC00494, RABGAP1, PKMYT1, MT-TI, ANKDD1A, ENSG00000222448, FA2H, AC011445.2, WIPI1, PXMP2, PRELID3B, PRIM2, WDR90,
ENSG00000255760, OLFML2B, INKA2, SNHG7, TACC3, PLD4, RAN, RNA5S12, LOC105372480, LINC02953, RTEL1, MTRFR, LOC124900237, RPS13P8, SLC25A6P1, AC127029.2, MIR3189, HOMEZ, OSCAR, POLR1F, ENSG00000273904, KLC1, PRDM4, PMFBP1, OSBPL7,
CHRNA4, FAM20C, RCL1, GUSBP1, PACS2, BLVRB, ZNF766, SAR1A, PRICKLE2, PRKAR2B, LINC02945, AP3S2, ZNF609, CYTH1, FAAH, ACIN1, RIPOR3, RNVU1-14, GPR85, CCDC159, AC006213.2, IGHV3-11, FABP5P3, AHRR, FRG1-DT,
ENSG00000267179, LINC01750, MAN2B2, CNTN2, LTBP2, CARMIL3, LINC00240, POLE4, VWA8, PHF12, COP1P1, ADTRP, LOC105372244, ENSG00000283525, JMJD4, CD47, MRPL3, ENSG00000271456, ENSG00000231544, CFAP46, INF2, NOC4L, ENSG00000228065, FABP6, MTR,
ENSG00000234233, IKBKB-DT, CDAN1, TRMT44, ENSG00000226783, ZNF566-AS1, TEFM, RN7SL592P, RCHY1, LAMTOR5, ADAMTS9, NOXA1, RNU6-236P, MRNIP, FTSJ3, WDR59, ZNF570, AC015912.3, MIR1193, DCAF4L2, ATXN7, TMEM179, ZNF395, DSCAM, DUX4L17,
PGBD2, PC, PHLDA3, LOC124900473, AL031985.3, LINC00479, KIAA1549, SVOP, AC009720.1, TMEM229B, ZSCAN31, WIF1, IRGM, TUFT1, PIGB, ENSG00000234311, AC012370.1, DNAH14, WDR70, PCSK6, INTS14, TMEM204, ZNF701, GSPT1, REEP3,
AL158847.1, PDE9A, ST20, ENSG00000216621, ARFGEF2, ENSG00000262222, ZCCHC2, ENSG00000238132, CLSTN1, BZW1-AS1, ENSG00000256128, ZNF284, PPCS, CORO1A, ENSG00000203462, C2CD2, NIPAL1, TBC1D3P1, KMT5C, RESF1, PSMD7-DT, EPS15, LOC124900243, TBC1D3P1-DHX40P1, KRABD3,
LHX2-AS1, ENSG00000275592, RNU6-1158P, LOC100131496, ENSG00000214145, LINC02369, NOS3, ENSG00000223605, ROBO3, UNC13A, ADAT2, SMYD3, ZNF687, H3P42, ZNF740, ATP9A, ITGB4, LMTK3, AC079305.1, ST6GAL1, ENSG00000269069, AL034428.1, CHKA, ZNF264, GAREM1,
CAD, ZMYND11, MED23, ENSG00000239809, ENSG00000267750, GUSBP2, SYBU, MIR7-3, PLCG1, RAB27A, ENSG00000186854, AC004817.2, ENSG00000234556, MIR218-2, RPL36P6, ESRP2, GPAT4, ENSG00000176222, R3HDM2-DT, CD300A, SERPINA1, AC078846.1, AL136131.2, ANKMY1, TMCC1-DT,
FBXO22, CSTP1, NMUR1, STX16-NPEPL1, DLK2, CYP1B1-AS1, ACTN2, STMP1, LINC01535, CNDP1, DOCK8, AC074389.3, GPT2, ENSG00000224888, AC004875.1, KAT6A, ACTG1P12, GYG2, SNRPB2, ENSG00000205424, RARG, RPRD1A, FAM153CP, ADAD2-AS1, ACTE1P,
LINC02212, RAB40B, RNA5SP90, POLE, ZNF875, PLAC9P1, SP7, CALB2, PIGZ, PPM1B, ENSG00000268784, BPIFB4, SOCS6, MT-TP, ENSG00000250115, AL133467.2, DOCK6, ENSG00000271849, SH2B1, AGPAT1, IMPACT, LOC392145, RPS3AP18, RPTOR, LIG4,
THOC1, ENSG00000239332, MT-TT, DUS3L, SURF4, DPP6, KSR1, ANKS6, ENSG00000223508, SMCO4, PIGBOS1, WASL, TRIM25, DSTYK, UBE4A, ATP5MJ, PCID2, MCEE, AC004908.2, DGKG, PEX3, ENSG00000232915, MINDY1, ANKS3, ABCG1,
DDX11L17, ELOVL2, ALKBH3, ZNF501, AP000547.3, CCNC, SLC25A5-AS1, DNAAF5, ENSG00000265428, EVL, TPTEP1, AC254629.1, BSDC1, LHX4, TMPRSS3, ENSG00000255947, NAXE, EHD1, DQX1, VMA21, AL358779.1, FAM222A-AS1, AL592146.1, ENSG00000280300, WNT2B,
PPP1R9B, C11orf68, ZNF808, LRIG1, NKAIN4, LINC02436, AC025048.1, ENSG00000240103, PIP5K1A, XCR1, ENSG00000226945, METAP1, TARS2, JPX, MT-TF, SLC25A23, DTWD2, AC122710.1, LAMTOR5-AS1, PTTG1IP, AC133961.1, GLDN, MIR3154, ENSG00000244259, REPIN1-AS1,
PLCE1, TTC14, MRPS7P1, KRT18, ACOT9, ENSG00000256843, CD74, RPL10P12, HECW2, BCL7A, RN7SL824P, OBSCN-AS1, AC008572.1, MAN1B1, ENSG00000174840, RNU6-1138P, MT-TE, SLC29A3, CPSF1, BMP7, SLC39A11, SPTBN4, KRT5, MEG3, PRICKLE2-AS1,
ENSG00000259943, CCAR2, WSCD2, PRELID3BP11, CHFR, TULP2, TMEM39A, RPL22, NDFIP1, MYLIP, SLC7A1, BARHL1, QTGAL, TSPOAP1, ENSG00000231005, AC008760.2, TBC1D28, PLEC, EXD3, NPAS2, SAMD4B, EPN3, ARHGAP31-AS1, PDZK1, SYN3,
ZC3H14, C3orf70, RAE1, MCFD2, HTR1A, AC007603.1, TMTC2, MIR5194, ALG10B, LRRC27, AC010139.1, GOT2, ZMPSTE24, LAMB4, YWHAQ, ENSG00000215094, TMEM41A, ENSG00000239985, MIR4737, LRRC37A3, ENSG00000215440, SUN1, ENSG00000254042, LINC01711, DPY19L4,
GFM2, MAP7D2, PSMG3, UTP3, LZTR1, AGGF1, RPS6KL1, PIEZO1, LUC7L2, CICP12, LINC01523, KMT2E, ENSG00000263013, ZNF420, TNFSF14, KIAA1958, DNM2, RNU6-1000P, VWA8-AS1, FMC1, ENSG00000254929, CFAP410, RIPOR3-AS1, TRIB1, ENSG00000224629,
SCN1B, ENSG00000279394, AC245014.3, ENPP3, H1-1, NEGR1, ENSG00000243027, VAC14, COA1, NOC3L, JADE1, TEX11, RNU6-362P, SERPINB1, ZNF391, PPIL2, ZNF138, PAK1, RPS7, DGAT1, TNFRSF10C, GET1P1, ZNF263, PPP4R4, ENSG00000234844,
BICDL1, LINC02392, SYNPR, ENSG00000237940, KCNS2, FRA10AC1, CAMLG, PCNX3, LY6H, ENSG00000231922, ERFL, ENSG00000214908, DDX51, SEPTIN9, SSR1, ENAM, CHRM1, AC006450.1, OAS2, AL135818.2, SLX9, PRSS8, EPHX2, SLC22A7, WNK2,
AL391988.1, LINC01164, CUL4A, C1QTNF1, KMT2C, TBPL2, SHMT1, LOC101927793, PPP2R2A, ENSG00000236349, MAD1L1, SELENBP1, KRT8P46, TNNI3, ATP2C1, ENSG00000274086, CHCHD2, ZNF114, OSBPL9P5, AC108058.1, ENSG00000266251, RN7SL606P, GDF15, SRXN1, ASB13,
PCNX1, AC012557.1, FEM1C, OPLAH, DUSP22, THUMPD1, SHANK2-AS3, TOP1MT, UBE2QL1, TMPO-AS1, NOD2, RNU5A-1, CRTC1, MMRN2, CLPTM1L, C1orf159, GPER1, AP001626.1, AGK-DT, SNHG33, TRAM2, ZNF280B, ATP8B3, AOC1, AC084125.4,
MT-ND6, CAPS2, PMPCA, LINC01429, Y_RNA, SEMA4D, LOC124903101, ENSG00000279861, FLJ16779, CPLANE1, TRIM37, PDGFRB, CBR1, MIDEAS, AL157414.1, ADGRB3, LOC100287290, APBA1, KCNQ2, ENSG00000004866, LAD1, RUNDC3A, LOC124904701, MAPK13, SCRN2,
RNU6-563P, ABHD13, SULF2, AC076968.1, ENSG00000145075, CCT6P3, SORD2P, AL583722.4, ENSG00000255921, GYPA, THBS3, ITGAV, STX16, TPK1, ZNF559, MT-RNR1, THADA, CRBN, WDFY1, NECTIN1, ZNF536, RNU6-859P, ENSG00000228948, NKX6-3, BZW1,
NSA2, RNY1P2, ZNF669, LOC121627959, ENSG00000271048, ENSG00000280312, AC068205.2, CORO7, ENSG00000246250, ENSG00000225205, MT-TL2, MINCR, PRKCH, Metazoa_SRP, DDX11L5, SIAH1, ENSG00000249372, SLC44A1, FGFRL1, NCOA3, KCNH1, COL5A1, CALCRL, ZNF341, DHX38,
TTC14-DT, ULK2, MOB1B, LINC02593, ST6GALNAC1, FAM133B, SRRM3, ENSG00000254887, AC064807.3, ASPG, ENSG00000250933, GRM4, MAPK6, NRF1, HDLBP, MGRN1, ADAP2, MCCC1, LOC105372725, ADGRB1, CEP85L, AL136376.1, MT-TS2, MT-ND5, R3HCC1,
NUP188, AC000120.1, DYNC1H1, TTLL3, MUC6, ENSG00000130703, INPP5D, GIPR, GSTCD, TSNARE1, AHNAK, TNFSF8, AL512652.1, PRICKLE2-AS3, LNCATV, MIR100HG, ZMYND12, TKT, ENSG00000256632, AC092336.1, ZNF605, ITGB2, BTBD2, LOC100422549, FSIP2,
ZNF833P, DHTKD1, ADNP, DCLK1, COX16, ASAP1, MIR7-3HG, RPF1, HNF1A, BOP1, VN1R38P, DNAJC19P2, CPN2, MTMR9, TSEN15, USH1C, NUDT14, SELENOW, LINC02418, ENSG00000274430, GNAS, ENSG00000237352, FADS2, AP000233.2, NGEF,
RPS6KB2, SLC8A2, USP32, MIR4323, SNORA70G, MIR142HG, RMP24P1, MYO15B, KIAA0513, TCEA1, EML3, ENSG00000226747, AC008164.1, KLK2, MICAL3, ZNF16, ENSG00000196605, NUP210, AC090952.2, ZNF596, TRAM2-AS1, PI4KB, FXN, MYEOV, SGTA,
GGA1, WDR27, ZNF529, PLLP, RN7SKP140, STAT1, INTS12, RNU6-1310P, ARHGAP39, USP10, RRAS2, AC012213.4, PRAMENP, SBF2, PRKAR1B-AS2, ITGB2-AS1, NAALADL1, CASKIN2, ZCCHC4, WFDC1, LOC124902477, LZTS2, PREX1, PRSS2, ENSG00000273154,
FAM239C, AC073525.1, RNVU1-19, ANAPC15, ZNF683, ACTL8, OSMR, RNVU1-34, ZNF286A, ACTR1AP1, ABHD12, LOC124902105, ZNF737, CEBPB, CCL27, ENSG00000240180, C1GALT1, ENSG00000219329, ZNF490, RMP24, RNU5B-1, AL157413.1, AMN, LINC01960, WDR36,
CARD14, CEP85, RNU4-71P, ENSG00000280028, ENSG00000231471, FGD3, ENSG00000250576, DMAP1, KDM1A, AC087439.1, ENSG00000253383, ENSG00000222439, CDC14B, LOC105371773, SMG8, HTR5A, METTL9, TBC1D13, BCAS3, COMTD1, ENSG00000227755, ENSG00000215448, IFIT2, RNF10, AKR1C3,
BCAT1, ZNF559-ZNF177, ENSG00000201533, ENTPD6, GNA12, MIR6775, ENSG00000272617, TWF2-DT, DEF8, AL121772.3, PSMG3-AS1, CDKL3, LRCH4, LINC00552, TTC7A, LINC00973, MRPL40, PTGFRN, SEC14L5, MICALL2, PDE11A, ZBTB40, MTF2, AC009087.1, MORN5,
HIRA, ENSG00000279453, SH3BP2, MTIF2, SNORD115-3, ZNF561-AS1, EXOC4, MT-TG, MT-ND2, MIR199B, ZNF561, MT-TH, ENSG00000257289, PORCN-DT, SPTAN1, HECTD1, YPEL3, PACS1, LRRC59, MBTPS1, RNA5SP528, PRKAG2, MIR6165, WASL-DT, ENSG00000279713,
LOC124905173, RNU1-22P, GALNT2, FOXJ3, TCF25, ATF7IP2, RN7SKP115, VPS4A, ZNF569, TBX4, ZEB2, SLC24A1, MTERF1, CIAPIN1, MT-TL1, IGHMBP2, ENSG00000259925, GLRA1, RIOX2, TTI2, LAMP1, INTU, ENSG00000276784, RPL18P10, RAP2C-AS1,
ATP23, CCER1, ENSG00000217566, PRLH, ENSG00000237423, RMND5A, SLC38A2, SLC25A5, PRPF39, PCSK6-AS1, ENSG00000252461, ENSG00000244676, ZFAT, AC134682.1, ENSG00000283108, SSBP2, GMDS-DT, STKLD1, MROH1, DENND1B, ZNF426, CFI, FAM3C, ENSG00000188850, MT-ND3,
LRRC37A15P, LINC00304, NSUN5, ZC3HC1, CUEDC1, ZFP30, ATP1A1, GTF3C3, NIT2, ENSG00000268849, ENSG00000231513, ZNF586, CCDC69, YDJC, RNU7-90P, SNX19, DENND3, TRIM67, ENSG00000270409, RAP2C, ENSG00000262352, AC104123.1, PDIA6, PSMC1, FGF10-AS1,
ETNK2, EP400, SNAP47, VN1R2, MT-TM, AC022196.1, SLC13A3, ARHGAP32, FMR1, AC010485.1, FRG1, KLHL20, MAN2A1, ENSG00000105889
